# trans-Golgi network

Organism: Aspergillus nidulans FGSC A4
Source: Gene Ontology annotations
Aspect: cellular component
Evidence codes: IBA biological aspect of ancestor; IEA electronic annotation

The network of interconnected tubular and cisternal structures located within the Golgi apparatus on the side distal to the endoplasmic reticulum, from which secretory vesicles emerge. The trans-Golgi network is important in the later stages of protein secretion where it is thought to play a key role in the sorting and targeting of secreted proteins to the correct destination.

Genes annotated directly (5):
- ANIA_04502 (short coiled-coil protein): colocalizes with, IBA | located in, IEA
- ANIA_05710 (VHS domain protein): is active in, IBA | located in, IEA
- ANIA_06112 (aminophospholipid-translocating P4-type ATPase DRS2): is active in, IBA | located in, IEA
- ANIA_08710 (putative chitin biosynthesis protein (Chs5)): is active in, IBA; IEA
- kexB (kexin KEX2): is active in, IBA | located in, IEA

Genes annotated directly: is active in, IBA (17):
ANIA_10878, ANIA_10404, ANIA_06614, kex1, ANIA_04095, ANIA_10791, ANIA_05682, ANIA_05926, ANIA_01248, ANIA_06533, ANIA_02011, ANIA_05705, ANIA_00861, dop1, ANIA_08795, ANIA_10826, ANIA_05641

Genes annotated directly: located in, IEA (6):
- ANIA_02222 (GTPase-activating protein GCS1)
- ANIA_05912 (Arf family GTPase ARL1)
- ANIA_02288 (bifunctional K:H/Na:H antiporter NHX1)
- ANIA_03015 (COG1/VPS51 family protein)
- ANIA_04014 (protein vps52)
- ANIA_07993 (vacuolar protein sorting-associated protein 54)

Further genes annotated to more specific terms (2):
- ANIA_02736 (putative GARP complex subunit Vps53)
- vps10

Identifier: GO:0005802
Synonyms: TGN; trans Golgi network
Parent terms: is a Golgi apparatus subcompartment
Child terms with annotated genes: trans-Golgi network membrane (4)
